Organism: Canis lupus familiaris
Source: Gene Ontology annotations
Aspect: biological process
Evidence codes: IEA electronic annotation

Genes annotated directly (2):
- SLC49A4 (solute carrier family 49 member 4): involved in, IEA
- SLC19A2 (solute carrier family 19 member 2): involved in, IEA

GO term: pyridoxine transport
The directed movement of pyridoxine into, out of or within a cell, or between cells, by means of some agent such as a transporter or pore. Pyridoxine, 2-methyl-3-hydroxy-4,5-bis(hydroxymethyl)pyridine, is one of the vitamin B6 compounds. Pyridoxal, pyridoxamine and pyridoxine are collectively known as vitamin B6, and are efficiently converted to the biologically active form of vitamin B6, pyridoxal phosphate.
Identifier: GO:0031923
Parent terms: is a organic hydroxy compound transport; is a vitamin B6 transport
